# host cell

Organism: Sus scrofa
Source: Gene Ontology annotations
Aspect: cellular component
Evidence codes: IEA electronic annotation

A cell within a host organism. Includes the host plasma membrane and any external encapsulating structures such as the host cell wall and cell envelope.

Genes annotated directly (1):
- KPNA2 (karyopherin subunit alpha 2): located in, IEA

Identifier: GO:0043657
Parent terms: is a host cellular component
